Compound: RHEIN
Species: Homo sapiens
Database: Probes & Drugs

Targets (43):
- CASP1 (caspase 1): biochemical pActivity 4.55
- NR1H2 (nuclear receptor subfamily 1 group H member 2): inhibitor
- ALKBH1 (alkB homolog 1, histone H2A dioxygenase): biochemical pActivity 4.9
- MEN1 (menin 1): biochemical pActivity 4.65
- BCHE (butyrylcholinesterase): biochemical pActivity 4.77
- CDK2 (cyclin dependent kinase 2): biochemical pActivity 5.02
- RECQL (RecQ like helicase): biochemical pActivity 5.5
- POLB (DNA polymerase beta): biochemical pActivity 4.95
- THRB (thyroid hormone receptor beta): biochemical pActivity 4.55
- CYP3A4 (cytochrome P450 family 3 subfamily A member 4): biochemical pActivity 5.0
- LMNA (lamin A/C): biochemical pActivity 4.9
- CASP7 (caspase 7): biochemical pActivity 4.6
- TDP1 (tyrosyl-DNA phosphodiesterase 1): biochemical pActivity 6.3
- HSP90AA1 (heat shock protein 90 alpha family class A member 1): biochemical pActivity 5.48
- FTO (FTO alpha-ketoglutarate dependent dioxygenase): biochemical pActivity 4.68
- ALOX15 (arachidonate 15-lipoxygenase): biochemical pActivity 4.9
- KDM4E (lysine demethylase 4E): biochemical pActivity 4.7
- FFP: biochemical pActivity 4.25
- ALKBH2 (alkB homolog 2, alpha-ketoglutarate dependent dioxygenase): biochemical pActivity 5.04
- AMPC: biochemical pActivity 4.1
- FBXO3 (F-box protein 3): biochemical pActivity 4.65
- ALOX12 (arachidonate 12-lipoxygenase, 12S type): biochemical pActivity 4.8
- FUCA1 (alpha-L-fucosidase 1): biochemical pActivity 4.5
- TSHR (thyroid stimulating hormone receptor): biochemical pActivity 4.8
- MAPT (microtubule associated protein tau): biochemical pActivity 4.75
- ACHE (acetylcholinesterase (Yt blood group)): biochemical pActivity 6.2
- PTPN7 (protein tyrosine phosphatase non-receptor type 7): biochemical pActivity 4.71
- TXNRD1 (thioredoxin reductase 1): biochemical pActivity 4.08
- KMT2A (lysine methyltransferase 2A): biochemical pActivity 4.65
- HPGD (15-hydroxyprostaglandin dehydrogenase): biochemical pActivity 4.45
- ALOX5 (arachidonate 5-lipoxygenase): inhibitor
- ALDH1A1 (aldehyde dehydrogenase 1 family member A1): biochemical pActivity 4.47
- MEX-5: biochemical pActivity 4.67
- HSP90AB1 (heat shock protein 90 alpha family class B member 1): biochemical pActivity 5.48
- HIF1A (hypoxia inducible factor 1 subunit alpha): biochemical pActivity 4.9
- TTR (transthyretin): biochemical pActivity 4.92
- ALKBH5 (alkB homolog 5, RNA demethylase): biochemical pActivity 5.0
- NR1H3 (nuclear receptor subfamily 1 group H member 3): inhibitor
- HSD17B10 (hydroxysteroid 17-beta dehydrogenase 10): biochemical pActivity 4.9
- BLM (BLM RecQ like helicase): biochemical pActivity 4.45
- ALKBH3 (alkB homolog 3, alpha-ketoglutarate dependent dioxygenase): biochemical pActivity 5.28
- RORC (RAR related orphan receptor C): biochemical pActivity 4.5
- POS-1: biochemical pActivity 4.54
